Organism: Homo sapiens
Source: Harmonizome dataset GWASdb SNP-Phenotype Associations
Set type: phenotype
Association: gene-phenotype associations by manual GWAS curation
Measurement: genetic association by data aggregation from genome-wide association and other genetic association studies

Genes (26):
- PTK2 (protein tyrosine kinase 2)
- CHSY1 (chondroitin sulfate synthase 1)
- CFB (complement factor B)
- HLA-DRA (major histocompatibility complex, class II, DR alpha)
- TDRKH (tudor and KH domain containing)
- TSBP1 (testis expressed basic protein 1)
- FAT1 (FAT atypical cadherin 1)
- NALF1 (NALCN channel auxiliary factor 1)
- BTNL2 (butyrophilin like 2)
- MOBP (myelin associated oligodendrocyte basic protein)
- SOX5 (SRY-box transcription factor 5)
- LOC100289473 (cytoskeleton associated protein 2-like pseudogene)
- PTPRD (protein tyrosine phosphatase receptor type D)
- GALNT12 (polypeptide N-acetylgalactosaminyltransferase 12)
- SLCO5A1 (solute carrier organic anion transporter family member 5A1)
- MARCO (macrophage receptor with collagenous structure)
- ESR2 (estrogen receptor 2)
- ANAPC4 (anaphase promoting complex subunit 4)
- ASTN2 (astrotactin 2)
- NOTCH4 (notch receptor 4)
- AOX2P (aldehyde oxidase 2, pseudogene)
- DNAH10 (dynein axonemal heavy chain 10)
- OR56A4 (olfactory receptor family 56 subfamily A member 4)
- PHF2P1 (PHD finger protein 2 pseudogene 1)
- LHFPL3 (LHFPL tetraspan subfamily member 3)
- TSNARE1 (t-SNARE domain containing 1)

Gene list: abnormal spermatogenesis
Incomplete maturation or aberrant formation of the male gametes. (Human Phenotype Ontology, HP_0008669)
Link: http://jjwanglab.org/gwasdb/gwasdb2/gwasdb2/go_trait/HP:0008669
